Structure: air sac primordium tip cell
Species: Drosophila melanogaster
Database: Alliance of Genome Resources curated wild-type expression
Description: Air sac tracheoblast at the tip (leading edge) of the developing air sac primordium. It forms extensive filopodia.
Identifier: FBbt:00007479
Parent terms: is a air sac imaginal tracheoblast

Genes expressed here (1):
- Mmp2 (Matrix metalloproteinase 2): (third instar larval stage, in situ reporter) PMID:20152186
